Organism: Mus musculus
Source: miEAA, GO Annotations indirect mature

microRNAs (1):
mmu-miR-124-3p

microRNA set: isopentenyl diphosphate biosynthetic process, mevalonate pathway (GO:0019287)
